Organism: Danio rerio
Source: Gene Ontology annotations
Aspect: molecular function
Evidence codes: IBA biological aspect of ancestor; IEA electronic annotation; ISS sequence or structural similarity

Genes annotated directly (1):
- zc3h14 (zinc finger CCCH-type containing 14): enables, IEA; ISS; IBA

Genes annotated directly: enables, IBA (6):
khdrbs2, pabpc1a, pabpn1l, pan3, rbms1a, rbms3

GO term: poly(A) binding
Binding to a sequence of adenylyl residues in an RNA molecule, such as the poly(A) tail, a sequence of adenylyl residues at the 3' end of eukaryotic mRNA.
Identifier: GO:0008143
Synonyms: poly(A) binding, within an RNA molecule; poly(rA) binding; poly-A binding; polyadenylate binding
Parent terms: is a poly-purine tract binding
